Organism: Homo sapiens
Source: Harmonizome
Gene-disease associations sourced from curated repositories, GWAS catalogues, animal models and the scientific literature

Isobutyryl-Coa Dehydrogenase Deficiency: ACAD8, ACADSB, AUH
Unilateral Nasal Obstruction: BDNF, NPY
Adult Neuroaxonal Dystrophy: NAGA, TECPR2
Nonobstructive Chronic Pyelonephritis Nos: FAN1
Hereditary Thrombocytopenic Disorder: THPO
Cervical Mucinous Adenocarcinoma: MAPK1
Adult Grade I Meningioma: AQP4, BRIP1, MIB1, MKI67, TERT, TP53
Fundus Albipunctatus, Autosomal Recessive: RDH5
Polycythemia Due To High Altitude: VHL
Chromosome 17 Deletion: KANSL1, TP53
17-Hydroxysteroid Dehydrogenase Deficiency: DECR1, DHRS11, HSD17B13, HSD17B3, HSD17B7
Osteomalacia Due To Vitamin D Deficiency: VDR
Deficiency Of 3-Oxoacid Coa-Transferase: OXCT1
Gastric Fistula: SPINK1
Chronic Ulcerative Proctitis: ARSA, ICAM1, TNF
Chromosome 11P Deletion Syndrome: DHODH, OCRL
Post-Treatment Lyme Disease Syndrome: CRP, ENO2, IL17A, IL23R
Hiv Peripheral Neuropathy: IFNG
Double Coronary Vessel Disease: PON1
Pigmented Paravenous Chorioretinal Atrophy: CRB1, PLXNA2
  Bilaterally symmetrical chorioretinal atrophy, with accumulation of bone corpuscle pigmentation along the retinal veins. (Human Phenotype Ontology, HP_0007903)
Tsc2 Angiomyolipomas, Renal, Modifier Of: IFNG
Mixed Irritable Bowel Syndrome: AHSG
Oculoauricular Syndrome: HMX1
Pulmonary Arterial Medial Hypertrophy: BMPR2, LIFR
  Increase in mass of the tunica media of the arteries in the pulmonary circulation. (Human Phenotype Ontology, HP_0004964)
Retention Cyst: GATA3
Hereditary Orotoic Aciduria: CPS1, OTC, UMPS
Chudley-Mccullough Syndrome: ACTB, AKNAD1, GPSM2, SELE, VEGFA
Chronic Post-Thoracotomy Pain Syndrome: TAC1
Oral Cavity Mucosal Melanoma: NES
Inflammatory Dry Skin And Bowel Disease: ADAM17, EGFR

Collection: DisGeNET Gene-Disease Associations
